NUDT3 (Homo sapiens): relations recorded in MSigDB transcription factor motif sets

NUDT3 has its expression controlled by CEBPA; CREB1; FOXO4; LEF1; MAZ; POU2F1; POU3F2; RUNX2; SOX9; TFAP4; YY1.